# Tumor Necrosis Factor Receptor-Associated Periodic syndrome (TRAPS)

Organism: Homo sapiens
Source: Enrichr library Rare Diseases GeneRIF Gene Lists
Set type: genes associated with a disease
Resource: https://www.ncbi.nlm.nih.gov/gene/about-generif

Genes (12):
ADIPOQ, FCGR3A, ICAM1, LEP, MEFV, MVK, NAMPT, NFKB1, RELA, RETN, TNF, TNFRSF1A
